Organism: Homo sapiens
Source: CellMarker 2.0
Tissue: Epidermis
Condition: normal

Marker genes (4):
- KRT1 (keratin 1): experiment (PMID 34516831)
- KRT10 (keratin 10): reported as K10; experiment (PMID 35304249)
- KRT2 (keratin 2): experiment (PMID 34516831)
- KRT5 (keratin 5): experiment (PMID 34516831)

Cell type: Keratinocyte, Epidermis
Cell Ontology: CL:0000312
Papers: scRNA-seq of human vitiligo reveals complex networks of subclinical immune activation and a role for CCR5 in T reg function. Science translational medicine 2021 (PMID 34516831) | Interrogation of RDEB Epidermal Allografts after BMT Reveals Coexpression of Collagen VII and Keratin 16 with Proinflammatory Immune Cells and Fibroblasts. The Journal of investigative dermatology 2022 (PMID 35304249)
